# ribonucleoside-diphosphate reductase activity, thioredoxin disulfide as acceptor

Organism: Candida dubliniensis CD36
Source: Gene Ontology annotations
Aspect: molecular function
Evidence codes: IEA electronic annotation

Catalysis of the reaction: 2'-deoxyribonucleoside diphosphate + thioredoxin disulfide + H2O = ribonucleoside diphosphate + thioredoxin. Thioredoxin disulfide is the oxidized form of thioredoxin.

Genes annotated directly (1):
- RNR3 (Rnr3p): enables, IEA

Further genes annotated to more specific terms (2):
- RNR21 (ribonucleotide-diphosphate reductase subunit)
- RNR1 (ribonucleotide-diphosphate reductase subunit)

Identifier: GO:0004748
Parent terms: is a ribonucleoside-diphosphate reductase activity
Child terms with annotated genes: CDP reductase activity (2)
